Mylodon darwinii: curated Gene Ontology annotations
Source: UniProt-GOA
Evidence codes: ISS sequence or structural similarity

extracellular region (cellular component, GO:0005576)
- COL1A1 (Collagen alpha-1(I) chain): located in, ISS
- COL1A2 (Collagen alpha-2(I) chain): located in, ISS
